Organism: Homo sapiens
Source: DSigDB
Evidence: text mining of abstracts

Genes named with it (6):
- ROS1 (ROS proto-oncogene 1, receptor tyrosine kinase): PMID 20529661, 23824342, 23707745, 23313597, 21621525, 23268106
- CEACAM1 (CEA cell adhesion molecule 1): PMID 23900646, 23645457, 24552231, 23464615, 23624148
- DECR1 (2,4-dienoyl-CoA reductase 1): PMID 23148249, 20081115, 22252868, 23319734, 23956071, 22442197
- NDUFA5 (NADH:ubiquinone oxidoreductase subunit A5): PMID 20821194, 22862786, 20144882, 24186951, 23509177, 22750028
- ATP8A2 (ATPase phospholipid transporting 8A2): PMID 20212018, 24508532, 23949800, 21338919, 20081115, 21596031
- CYCS (cytochrome c, somatic): PMID 20144882, 23919901, 24367419, 21596031, 23824342, 23707745

Compound: citrinin
